# PMC4636226-pone.0141171.s004.xls-Genes UP mRNA-Unnamed 22

Organism: Homo sapiens
Source: Enrichr library Rummagene signatures
Set type: gene sets mined from supplementary tables of open-access papers
Resource: https://rummagene.com/

Labelled up (565):
ITGB7, CD300A, ARPC3, DARS1, S100A8, COMMD8, PGD, NME1-NME2, CERS2, PDE6D, MDFIC, PLEKHF2, PRR13, CA5B, GZMB, EPSTI1, TNFSF12-TNFSF13, RPL23A, PEA15, TESC, CTSH, GABARAP, FKBP1A, RPA1, PSENEN,
IGBP1, ME2, RAC2, FCRL3, TXN2, YBX3, BST2, SNAP23, ENO1, GBP2, IRF2, COX5A, ABCF2, PRDM1, CAPN2, CLSTN3, OAS1, SUCLG1, MNDA, WARS1, IFI35, IFITM3, ANXA4, NPTN, CDK6,
SAE1, NKG7, IER3IP1, MSN, ARPC5, MCTS1, VASP, PPP1R14B, TREX1, SMIM20, DYNLL1, CD8B, HOPX, HADHA, PTP4A2, ITGB1BP1, TCEAL8, DNASE2, USP41P, GLIPR2, THOC7, AHSA1, DUSP23, CCDC167, TBCA,
HSD17B4, DNLZ, ADA, UQCC2, PGAM1, CHP1, ATP5MF, CFP, NPC2, SP140, MFHAS1, HBA1, PRSS23, NDUFB5, PRDX1, FABP5P3, PNKD, CBFB, CD320, TM7SF3, PDIA6, NCKAP1L, ACADM, ATP5MK, RGS3,
SYTL3, AP2S1, SIGMAR1, AP1S2, IFIH1, CD63, ILK, TNFSF12, SPI1, XRCC5, SMS, APOBEC3G, COMT, RPS6KA1, HDDC2, USP18, GGCT, TPST2, GNG5, SDHAF3, PRCP, SQOR, CD3G, IFI44L, SEC11C,
MEA1, PSME1, PPP1CA, HPRT1, MT2A, LYPLA1, CAP1, S100A9, PLSCR1, PSMC5, ITGB2, SMIM30, MRPS11, MX2, SRM, NDUFB1, TMEM106C, MRPL48, XAF1, FCN2, ATP5PF, OSTM1, SLC40A1, MYL12A, KLRD1,
CST3, JCHAIN, FKBP5, RRM2, POC1B, PRDX4, JPT1, STRADB, LGALS9B, VAMP8, CISH, HEXB, PTEN, HCK, PRPSAP1, SHMT2, TXN, SETD3, NME1, ISOC2, PHB1, PPA1, ANXA6, TIGIT, ACAT1,
LAMTOR2, NUTF2, SHISA5, OAS3, HCST, TNFSF10, H1-0, GAPDH, RALB, ASAH1, VAMP5, PFDN4, LTA4H, HBD, NMRK1, AOAH, FLI1, BCL2L1, NCAPD2, FCGR3B, LAG3, SLC35A4, STOM, CDK4, ADAP1,
RGS19, CD53, ACAA2, UGP2, CD48, TRANK1, STMN1, MAN1A1, PSAP, CX3CR1, MATK, BID, TRAPPC1, BZW2, ICMT, SPN, S100A6, TSPAN31, HERC6, ARL6IP6, NDUFA8, APOBEC3D, MAPKAPK3, DTX3L, ANXA5,
CD38, RNPEP, CIAO2A, NDUFA12, PTPN18, RDH11, CFDP1, DHRS7, ATP6AP2, SELENON, PRF1, FOXN2, SERPINB1, TRIM69, CD8B2, RNASEH2B, NNT, SH3BGRL, PIM1, KLRC4-KLRK1, SAMD3, FCRL6, IL2RA, LY75-CD302, CD244,
CTSD, KRT1, PPIA, SP140L, ETFA, BIN2, TSPAN17, MYL12B, CBX1, GET3, ABCF2-H2BK1, DMAC1, GZMH, HELZ2, M6PR, TBX21, KLRK1, APMAP, NME2, UBE2L6, GTF3A, MYCBP, ITGAM, FCN1, ABI3,
RPS17, PNP, CLIC3, PRR5L, NUDT5, ANAPC16, IFIT1B, TMEM126B, CSF1R, TMEM101, TOR3A, RPL21, CASP4, STARD3NL, UGCG, CFAP97, EIF4E3, MPO, TMEM123, DENR, ATPAF1, TYMP, TXNDC5, HSPA8, HAUS1,
DPP4, WBP1L, ITPA, IFI27L2, PCED1B, YWHAH, HMOX1, RSAD2, PDIA4, GPR160, ATP6V0E2, STX8, LY6E, LIMS1, HACD4, PLAC8, PIK3AP1, ARPC1B, GLRX, PARP9, PYCARD, GTF3C6, RRAS, GPI, KLRG1,
S100A11, ADGRG1, HIKESHI, GRN, PYHIN1, COTL1, KRCC1, LGALS3BP, YIF1B, SLC35D2, TLN1, PTPN9, LPXN, GBP1, SCP2, DNAJC10, TPM3, IFI44, LGALS9, GDI2, AP1S1, PSMD4, CMPK2, ISG15, CD3D,
MCM3, GSTO1, CTSG, TCTA, LYZ, CD68, APOBEC3H, PTMS, CASP1, NDUFB3, STAT1, ELANE, PLGRKT, SLC66A3, ATP2B4, IFITM1, WASHC3, GNPTAB, SPATS2L, PTPRF, TAF12, RAB27A, PRPS2, HINT2, VAT1,
MRPL24, CYP4V2, CD8A, LIPA, SP110, CAT, IFI27, USB1, GNPDA1, S100B, KIAA0930, ACTR3, HIGD1A, NABP2, CD79B, LGALS9C, ATOX1, LAMP3, NME4, THEMIS, MX1, MSRB1, DDX60, PSME2, LYRM1,
SPON2, PA2G4, SH3BP1, KIAA2013, HBA2, UQCRHL, S100A4, CAPG, PRKACA, PRTN3, FDPS, SLC25A20, MYB, BANF1, DACT1, GNG5B, IFI27L1, ARRDC3, LPCAT1, PTPA, CCT5, SMIM29, APOBEC3F, FGR, PTPN12,
OSTF1, FIBP, TYROBP, IFIT1, IFITM2, TMEM141, MFSD1, CALCOCO2, PLEK, GNS, LAMP2, TTC38, FCER1G, NPDC1, IQGAP1, IDH2, NTPCR, TPP1, BRK1, NEDD8, CTSW, IARS2, CYB5A, EAF2, GZMA,
RPUSD3, PSMA6, PRAF2, UQCRH, BORCS7, METTL5, IL12RB1, TMED3, SLAMF7, SAMD9L, PARVB, TIMMDC1, EIF2AK2, LY75, AP2B1, TCEA1, ATP6V1D, CST7, SNX15, SERPINB6, DEFA5, PLEKHJ1, PDCD2, SEC11A, SH3BGRL3,
CDKN1C, CUX1, SERPINA1, IFI30, PITPNA, MRPL11, PRDX3, TMEM35B, EFHD2, HTATIP2, SKA2, NME2P1, PARP1, RHOC, MRPL51, FCGR3A, PTGER2, SNX32, ARF3, CALHM6, TALDO1, ANXA2, CHMP5, ARMC6, RHOB,
ATP6V0E1, OXCT1, ECHS1, NT5C3A, ARPC4, ACSL5, TFDP3, PRR5, MYL6, UBA3, LPIN2, IGBP1C, CCT3, CTSS, RTN3, ANXA2P2, PRMT5, AHCY, CDC42EP3, SLC25A46, UFC1, PSMA5, H2BC13, CTSZ, PMVK,
MNAT1, FABP5, OAS2, YWHAQ, CASP5, UBL7, BATF, BCL2, IFIT3, ETHE1, LCP1, CTSC, APOBEC3B, MT1X, NUCB2, CANX, DCTPP1, ELF4, PCMT1, SLAMF6, DAD1, GBP3, LGALS1, ARL6IP5, OSTC,
CSTB, IL2RG, MARK2, PFN1, HBB, GMPR2, SLC25A37, FKBP1C, CHST12, PGAM4, CFL1, ZYX, ARL2, FCRL5, TFDP1

Study: PMC4636226
